Seminal_vesicle (part 1 of 4)
Homo sapiens, Enrichr library Jensen TISSUES

Set type: genes or proteins expressed in a tissue or cell type
Resource: http://tissues.jensenlab.org/

Genes (11654):
61E3, A-575C2, A1BG, A2A3Q1, A4D104, A4D1Z2, A4D251, A4GALT, A6NFM0, A8MUH5, A8MZ04, AAAS, AACS, AADACL4, AADAT, AAGAB, AAK1, AAMDC, AAMP, AANAT, AAR2, AARD, AARS1, AARS2, AASDH,
AASDHPPT, AASS, AATF, ABAT, ABCA1, ABCA10, ABCA12, ABCA2, ABCA3, ABCA5, ABCA7, ABCA9, ABCB1, ABCB10, ABCB4, ABCB5, ABCB8, ABCB9, ABCC10, ABCC11, ABCC12, ABCC2, ABCC3, ABCC5, ABCC8,
ABCD2, ABCD3, ABCD4, ABCE1, ABCF2, ABCF3, ABCG1, ABCG2, ABCG4, ABCG5, ABCG8, ABHD1, ABHD10, ABHD11, ABHD12B, ABHD13, ABHD14B, ABHD15, ABHD17C, ABHD18, ABHD2, ABHD3, ABHD4, ABHD5, ABHD6,
ABHD8, ABI1, ABI3BP, ABITRAM, ABL1, ABL2, ABLIM1, ABLIM3, ABR, ABRA, ABRACL, ABRAXAS2, ABTB1, ABTB2, AC092811, ACAA1, ACAA2, ACACA, ACACB, ACAD8, ACAD9, ACADL, ACADM, ACADS, ACADSB,
ACADVL, ACAP1, ACAP2, ACAT1, ACAT2, ACBD3, ACBD4, ACBD5, ACBD6, ACCS, ACD, ACE, ACE2, ACER1, ACER2, ACHE, ACIN1, ACLY, ACMSD, ACO1, ACO2, ACOD1, ACOT1, ACOT11, ACOT12,
ACOT13, ACOT2, ACOT4, ACOT6, ACOT8, ACOT9, ACOX1, ACOX2, ACOX3, ACOXL, ACP1, ACP3, ACP6, ACSBG1, ACSBG2, ACSF2, ACSF3, ACSL1, ACSL3, ACSL4, ACSL5, ACSL6, ACSM1, ACSM4, ACSM5,
ACSM6, ACSS1, ACSS3, ACTA1, ACTA2, ACTB, ACTBL2, ACTC1, ACTG1, ACTG2, ACTL6A, ACTL7A, ACTL8, ACTL9, ACTMAP, ACTN1, ACTN2, ACTN4, ACTR1A, ACTR2, ACTR3, ACTR3B, ACTR3C, ACTR5, ACTR6,
ACTRT3, ACVR1B, ACVR1C, ACVR2A, ACVR2B, ACYP1, ACYP2, ADA, ADA2, ADAD1, ADAD2, ADAM10, ADAM15, ADAM17, ADAM2, ADAM20, ADAM22, ADAM23, ADAM29, ADAM32, ADAM7, ADAM8, ADAMDEC1, ADAMTS10, ADAMTS12,
ADAMTS13, ADAMTS14, ADAMTS15, ADAMTS18, ADAMTS19, ADAMTS2, ADAMTS20, ADAMTS3, ADAMTS4, ADAMTS5, ADAMTS6, ADAMTS7, ADAMTS9, ADAMTSL1, ADAMTSL3, ADAMTSL4, ADAMTSL5, ADAR, ADARB1, ADARB2, ADAT1, ADCK1, ADCK2, ADCK5, ADCY10,
ADCY2, ADCY3, ADCY4, ADCY5, ADCY6, ADCY7, ADCY8, ADCY9, ADD1, ADD2, ADD3, ADGRA3, ADGRB1, ADGRB3, ADGRD1, ADGRE3, ADGRE5, ADGRF1, ADGRF2P, ADGRF3, ADGRF4, ADGRG1, ADGRG3, ADGRG4, ADGRG5,
ADGRG7, ADGRL1, ADGRL3, ADGRL4, ADH1A, ADH1B, ADH5, ADI1, ADIRF, ADISSP, ADK, ADM, ADM2, ADNP, ADORA3, ADPGK, ADPRH, ADPRM, ADPRS, ADRA1A, ADRA2C, ADSL, ADSS2, AEBP1, AFAP1,
AFAP1L1, AFAP1L2, AFDN, AFF2, AFF3, AFG1L, AFG2A, AFG2B, AFG3L2, AFP, AFTPH, AGA, AGAP2, AGAP3, AGAP4, AGAP5, AGAP6, AGAP7P, AGBL2, AGBL3, AGBL5, AGFG1, AGGF1, AGK, AGL,
AGO2, AGPAT2, AGPAT4, AGPAT5, AGPS, AGR2, AGR3, AGRN, AGRP, AGT, AGTPBP1, AGTRAP, AHCTF1, AHCY, AHCYL1, AHDC1, AHI1, AHNAK, AHNAK2, AHR, AHSA1, AHSA2P, AHSP, AIF1L, AIFM1,
AIFM3, AIG1, AIM2, AIMP1, AIMP2, AIP, AIRE, AIRIM, AJAP1, AJM1, AJUBA, AK1, AK2, AK4, AK5, AK7, AK8, AK9, AKAP1, AKAP11, AKAP13, AKAP17A, AKAP19, AKAP6, AKAP7,
AKAP8L, AKAP9, AKIRIN1, AKNAD1, AKR1A1, AKR1B1, AKR1B10, AKR1B15, AKR1C4, AKR1C8, AKR7A2, AKT1, AKT1S1, AKT2, AKT3, AKTIP, AL137798, AL354898, AL583828, AL592170, AL603926, ALAD, ALAS1, ALAS2, ALB,
ALCAM, ALDH16A1, ALDH18A1, ALDH1A1, ALDH1A2, ALDH1A3, ALDH1B1, ALDH1L1, ALDH1L2, ALDH2, ALDH3A1, ALDH3A2, ALDH5A1, ALDH6A1, ALDH7A1, ALDH9A1, ALDOA, ALDOB, ALG1, ALG10, ALG10B, ALG12, ALG13, ALG2, ALG3,
ALG5, ALG8, ALG9, ALK, ALKAL1, ALKBH1, ALKBH2, ALKBH3, ALKBH4, ALKBH5, ALKBH7, ALKBH8, ALLC, ALMS1, ALOX12, ALOX15, ALOX5, ALOXE3, ALPK1, ALPK2, ALPK3, ALPL, ALS2, ALS2CL, ALX1,
ALYREF, AMBRA1, AMD1, AMDHD1, AMER3, AMFR, AMH, AMIGO1, AMIGO3, AMN, AMPD1, AMPD3, AMPH, AMT, AMZ1, ANAPC1, ANAPC10, ANAPC11, ANAPC13, ANAPC15, ANAPC16, ANAPC2, ANAPC4, ANAPC5, ANAPC7,
ANGEL2, ANGPT1, ANGPT2, ANGPT4, ANGPTL1, ANGPTL2, ANGPTL5, ANK1, ANK2, ANK3, ANKAR, ANKEF1, ANKFN1, ANKFY1, ANKIB1, ANKK1, ANKLE1, ANKRD10, ANKRD11, ANKRD12, ANKRD13A, ANKRD13B, ANKRD13C-DT, ANKRD13D, ANKRD17,
ANKRD18A, ANKRD18B, ANKRD2, ANKRD20A2P, ANKRD20A4P, ANKRD22, ANKRD24, ANKRD26, ANKRD27, ANKRD29, ANKRD30A, ANKRD30B, ANKRD31, ANKRD33B, ANKRD34A, ANKRD34B, ANKRD34C, ANKRD35, ANKRD37, ANKRD39, ANKRD40, ANKRD42, ANKRD44, ANKRD46, ANKRD49,
ANKRD52, ANKRD53, ANKRD55, ANKRD6, ANKRD61, ANKS1A, ANKS1B, ANKS3, ANKS4B, ANKS6, ANKZF1, ANLN, ANO1, ANO10, ANO2, ANO3, ANO5, ANO6, ANO7, ANO8, ANO9, ANPEP, ANTKMT, ANXA1, ANXA10,
ANXA11, ANXA13, ANXA2, ANXA2R, ANXA3, ANXA4, ANXA5, ANXA6, ANXA7, ANXA9, AOAH, AOC1, AOC2, AOPEP, AOX1, AP1AR, AP1G1, AP1G2, AP1M1, AP1S2, AP2A1, AP2A2, AP2B1, AP2M1, AP3B1,
AP3M2, AP3S1, AP4B1, AP4S1, AP5M1, AP5S1, AP5Z1, APAF1, APBA1, APBA2, APBA3, APBB1, APBB1IP, APBB2, APC, APCDD1, APCS, APEH, APEX1, APH1A, API5, APIP, APLF, APLNR, APLP2,
APMAP, APOA4, APOBEC2, APOBEC3A, APOBEC3C, APOBEC3D, APOBEC3G, APOBEC4, APOBR, APOE, APOH, APOL2, APOL5, APOL6, APOLD1, APOO, APOOL, APP, APPL1, APPL2, APRT, APTX, AQP11, AQP3, AQP7,
AQP8, AR, ARAP1, ARB2A, ARC, ARCN1, AREG, ARF1, ARF6, ARFGAP1, ARFGAP2, ARFGAP3, ARFGEF1, ARFGEF2, ARFGEF3, ARFIP1, ARFIP2, ARFRP1, ARG2, ARGLU1, ARHGAP1, ARHGAP11A, ARHGAP12, ARHGAP15, ARHGAP17,
ARHGAP18, ARHGAP19, ARHGAP20, ARHGAP21, ARHGAP22, ARHGAP23, ARHGAP24, ARHGAP29, ARHGAP31, ARHGAP32, ARHGAP33, ARHGAP35, ARHGAP36, ARHGAP39, ARHGAP4, ARHGAP40, ARHGAP42, ARHGAP44, ARHGAP6, ARHGAP9, ARHGDIA, ARHGDIG, ARHGEF1, ARHGEF10L, ARHGEF11,
ARHGEF12, ARHGEF15, ARHGEF16, ARHGEF17, ARHGEF2, ARHGEF25, ARHGEF28, ARHGEF3, ARHGEF33, ARHGEF35, ARHGEF39, ARHGEF40, ARHGEF5, ARHGEF7, ARID1A, ARID1B, ARID5A, ARID5B, ARIH1, ARK2C, ARK2N, ARL11, ARL13A, ARL13B, ARL14EP,
ARL16, ARL2, ARL2BP, ARL3, ARL5A, ARL5B, ARL6, ARL6IP1, ARL6IP4, ARL6IP5, ARL8A, ARL8B, ARLN, ARMC1, ARMC10, ARMC3, ARMC5, ARMC6, ARMC7, ARMC8, ARMC9, ARMCX1, ARMCX2, ARMCX3, ARMCX4,
ARMCX5, ARMCX6, ARMH1, ARMH3, ARMH4, ARNT, ARNT2, ARPC2, ARPC3, ARPC5, ARPC5L, ARPIN, ARRB1, ARRDC1, ARRDC1-AS1, ARRDC4, ARRDC5, ARSA, ARSB, ARSD, ARSF, ARSG, ARSH, ARSJ, ARSK,
ART1, ART4, ARVCF, AS3MT, ASAH1, ASAP1, ASAP2, ASB12, ASB13, ASB15, ASB2, ASB3, ASB4, ASB5, ASB6, ASB7, ASB8, ASB9, ASCC1, ASCC2, ASCC3, ASCL3, ASIC2, ASIC4, ASMTL,
ASNS, ASNSD1, ASPA, ASPH, ASPM, ASPN, ASPSCR1, ASRGL1, ASS1, ASTE1, ASTL, ASTN2, ASXL3, ATAD1, ATAD2, ATAD2B, ATAD3A, ATAD3B, ATE1, ATF1, ATF2, ATF4, ATF5, ATF6, ATF7IP,
ATF7IP2, ATG10, ATG101, ATG12, ATG14, ATG2B, ATG3, ATG4A, ATG4B, ATG4C, ATG5, ATG7, ATG9A, ATIC, ATL1, ATL2, ATM, ATN1, ATOH7, ATOSA, ATOSB, ATOX1, ATP10A, ATP11AUN, ATP11B,
ATP13A1, ATP13A2, ATP13A3, ATP13A4, ATP13A5, ATP1A1, ATP1A2, ATP1A4, ATP1B1, ATP1B3, ATP1B4, ATP23, ATP2A3, ATP2B1, ATP2B2, ATP2B3, ATP2B4, ATP2C1, ATP2C2, ATP4B, ATP5F1A, ATP5F1B, ATP5F1C, ATP5F1D, ATP5IF1,
ATP5MC2, ATP5ME, ATP5MG, ATP5MJ, ATP5PB, ATP5PD, ATP5PF, ATP5PO, ATP6AP1, ATP6AP1L, ATP6AP2, ATP6V0A1, ATP6V0A2, ATP6V0A4, ATP6V0D1, ATP6V0D2, ATP6V1B1, ATP6V1B2, ATP6V1C1, ATP6V1C2, ATP6V1E1, ATP6V1F, ATP6V1G1, ATP6V1G3, ATP6V1H,
ATP7A, ATP7B, ATP8A1, ATP8A2, ATP8B1, ATP8B2, ATP8B3, ATP8B4, ATP9A, ATP9B, ATPAF1, ATPAF2, ATRIP, ATRN, ATRNL1, ATRX, ATXN1, ATXN10, ATXN2, ATXN2L, ATXN3, ATXN7L1, ATXN7L2, ATXN7L3, AUH,
AUP1, AURKAIP1, AURKB, AURKC, AUTS2, AVEN, AVL9, AVPI1, AVPR1B, AXDND1, AXIN1, AXIN2, AZI2, AZIN1, AZIN2, AZU1, B2M, B3GALNT2, B3GALT5, B3GAT1, B3GAT2, B3GLCT, B3GNT3, B3GNT4, B3GNT5,
B3GNT7, B3GNT8, B3GNT9, B4DH84, B4DNW2, B4DUG6, B4GALNT1, B4GALNT2, B4GALNT3, B4GALNT4, B4GALT1, B4GALT2, B4GALT3, B4GALT6, B4GALT7, B5MC12, B5MCZ7, B7WPI5, B8ZZR3, B8ZZY5, B9A019, B9D1, B9D2, BAALC, BAAT,
BACE1, BACE2, BACH1, BACH2, BAD, BAG1, BAG3, BAG4, BAG5, BAG6, BAHCC1, BAHD1, BAIAP2, BAIAP2L1, BAIAP2L2, BAIAP3, BAK1, BAMBI, BANF1, BANF2, BAP1, BARD1, BARHL2, BASP1, BATF2,
BAX, BAZ1A, BAZ1B, BAZ2B, BBLN, BBOF1, BBOX1, BBS1, BBS12, BBS4, BBS5, BBS9, BBX, BCAP29, BCAP31, BCAR1, BCAR3, BCAS3, BCAS4, BCAT1, BCAT2, BCDIN3D, BCHE, BCKDHA, BCKDHB,
BCKDK, BCL10, BCL11A, BCL2, BCL2L11, BCL2L12, BCL2L13, BCL2L15, BCL2L2, BCL7A, BCL7B, BCL7C, BCL9, BCL9L, BCLAF1, BCLAF3, BCO1, BCO2, BCORL1, BCR, BCS1L, BDH1, BDH2, BDKRB1, BDNF,
BEAN1, BECN1, BEND3, BEND4, BEND5, BEND6, BEST3, BET1L, BEX1, BEX2, BEX3, BFSP1, BGN, BHLHA9, BHLHE22, BHLHE23, BHLHE40, BHMT, BICC1, BICD1, BICD2, BICDL2, BICRA, BICRAL, BID,
BIN1, BIN3, BIRC2, BIRC3, BIRC5, BIRC7, BIRC8, BKGD, BLACE, BLMH, BLNK, BLOC1S1, BLOC1S4, BLOC1S6, BLTP1, BLTP2, BLTP3A, BLTP3B, BLVRA, BLVRB, BLZF1, BMAL1, BMF, BMI1, BMP1,
BMP2K, BMP3, BMP6, BMPER, BMPR1A, BMPR1B, BMPR2, BMS1, BMX, BNC2, BNIP1, BNIP3, BNIP3L, BNIP5, BNIPL, BOC, BOD1, BOD1L1, BOLA1, BOLA2, BOLA3, BORA, BORCS5, BORCS6, BORCS7,
BPHL, BPIFB3, BPIFB6, BPIFC, BPNT1, BPNT2, BPTF, BRAF, BRAP, BRAT1, BRCA1, BRCA2, BRD1, BRD10, BRD3, BRD4, BRD7, BRD8, BRD9, BRDT, BRF2, BRI3BP, BRINP2, BRINP3, BRIX1,
BRME1, BRMS1, BROX, BRPF1, BRPF3, BRWD1, BRWD3, BSCL2, BSDC1, BSN, BSND, BSPH1, BSPRY, BST2, BSX, BTAF1, BTBD1, BTBD10, BTBD17, BTBD18, BTBD3, BTBD7, BTBD8, BTF3, BTF3L4,
BTG1, BTG3, BTK, BTN1A1, BTN3A1, BTN3A3, BTNL8, BTNL9, BTRC, BUB1, BUB1B, BUB3, BUD13, BUD23, BUD31, BYSL, BZW2, C10orf62, C10orf71, C10orf88, C10orf90, C10orf95, C11orf24, C11ORF48, C11orf52,
C11orf65, C11orf86, C11orf87, C11orf96, C12orf42, C12orf43, C12orf57, C12orf60, C12orf71, C12orf76, C14orf180, C14orf39, C14orf93, C15orf32, C15orf62, C16orf46, C16orf54, C16orf86, C16orf89, C16orf96, C17orf100, C17orf58, C17orf75, C17orf78, C18orf32,
C18orf54, C18orf63, C19orf12, C19orf18, C19orf38, C19orf44, C19orf47, C19orf48P, C19orf53, C19orf81, C1D, C1GALT1, C1GALT1C1, C1orf116, C1orf141, C1orf159, C1orf162, C1orf185, C1orf198, C1orf21, C1orf220, C1orf226, C1orf35, C1orf50, C1orf52,
C1orf54, C1orf56, C1orf94, C1QA, C1QBP, C1QL2, C1QTNF1, C1QTNF12, C1QTNF4, C1QTNF7, C1R, C1RL, C20orf144, C20orf202, C20orf96, C21orf140, C21orf58, C21orf91, C22orf15, C22orf23, C22orf46P, C2CD2, C2CD2L, C2CD3, C2CD4B,
C2CD5, C2orf68, C2orf69, C2orf76, C2orf80, C3, C3orf18, C3orf38, C3orf52, C3orf62, C3orf70, C4BPB, C4orf36, C5orf15, C5orf22, C5orf24, C5orf34, C5orf47, C5orf52, C5orf58, C5orf63, C6, C6orf118, C6orf120, C6orf136,
C6orf163, C6orf52, C6orf58, C6orf62, C6orf89, C7, C7orf25, C7orf57, C8G, C8orf33, C8orf34, C8orf44, C8orf48, C8orf58, C8orf76, C8orf82, C9, C9J1J8, C9J9V8, C9JKK2, C9orf163, C9orf43, C9orf72, C9orf78, CA11,
CA12, CA13, CA14, CA2, CA4, CA5B, CA7, CA8, CAAP1, CAB39, CAB39L, CABCOCO1, CABIN1, CABLES2, CABP1, CABP5, CACFD1, CACHD1, CACNA1B, CACNA1C, CACNA1E, CACNA1H, CACNA1S, CACNA2D1, CACNA2D4,
CACNB1, CACNB4, CACNG1, CACNG5, CACTIN, CACYBP, CAD, CADM1, CADM4, CAGE1, CALB2, CALCOCO1, CALCOCO2, CALCRL, CALHM2, CALHM3, CALHM4, CALHM5, CALHM6, CALM1, CALML3, CALML4, CALML6, CALR, CALU,
CALY, CAMK1, CAMK1D, CAMK1G, CAMK2A, CAMK2D, CAMK2G, CAMK4, CAMKK1, CAMLG, CAMP, CAMSAP1, CAMSAP2, CAMTA1, CAND1, CAND2, CANT1, CANX, CAP1, CAP2, CAPG, CAPN1, CAPN10, CAPN11, CAPN13,
CAPN14, CAPN15, CAPN2, CAPN3, CAPN5, CAPN6, CAPN7, CAPN8, CAPN9, CAPNS1, CAPRIN1, CAPRIN2, CAPS2, CAPZA1, CAPZA2, CAPZA3, CAPZB, CARD10, CARD11, CARD14, CARD16, CARD19, CARD6, CARD8, CARF,
CARINH, CARM1, CARMIL1, CARMIL2, CARNMT1, CARNS1, CARS1, CARS2, CARTPT, CASC3, CASK, CASKIN1, CASP1, CASP10, CASP14, CASP16P, CASP2, CASP3, CASP4, CASP5, CASP6, CASP7, CASP8, CASP9, CASQ1,
CASQ2, CASS4, CAST, CASTOR2, CASZ1, CAT, CATIP, CATSPERB, CATSPERG, CATSPERQ, CATSPERT, CATSPERZ, CAV2, CAV3, CAVIN2, CAVIN4, CBARP, CBFA2T2, CBLB, CBLIF, CBLL1, CBLL2, CBR1, CBR3, CBR4,
CBX1, CBX3, CBX4, CBX5, CBX6, CBX7, CBX8, CC2D1A, CCAR1, CCAR2, CCBE1, CCDC102A, CCDC102B, CCDC106, CCDC110, CCDC112, CCDC116, CCDC12, CCDC120, CCDC122, CCDC124, CCDC125, CCDC126, CCDC127, CCDC13,
CCDC134, CCDC136, CCDC137, CCDC138, CCDC14, CCDC140, CCDC141, CCDC144A, CCDC144NL, CCDC146, CCDC148, CCDC149, CCDC15, CCDC150, CCDC152, CCDC154, CCDC157, CCDC158, CCDC159, CCDC160, CCDC163, CCDC167, CCDC17, CCDC170, CCDC171,
CCDC172, CCDC174, CCDC175, CCDC18, CCDC180, CCDC182, CCDC184, CCDC185, CCDC186, CCDC190, CCDC191, CCDC198, CCDC24, CCDC25, CCDC27, CCDC28A, CCDC28B, CCDC30, CCDC34, CCDC38, CCDC40, CCDC42, CCDC43, CCDC47, CCDC50,
CCDC51, CCDC57, CCDC59, CCDC61, CCDC63, CCDC68, CCDC69, CCDC7, CCDC73, CCDC77, CCDC78, CCDC8, CCDC80, CCDC81, CCDC82, CCDC83, CCDC85A, CCDC85B, CCDC85C, CCDC86, CCDC87, CCDC88B, CCDC88C, CCDC89, CCDC9,
CCDC90B, CCDC91, CCDC92, CCDC93, CCDC97, CCDC9B, CCIN, CCK, CCKAR, CCKBR, CCL1, CCL14, CCL17, CCL2, CCL21, CCL23, CCL4, CCM2, CCN1, CCN2, CCN4, CCNB1, CCNB2, CCNB3, CCNC,
CCNDBP1, CCNE1, CCNE2, CCNG1, CCNG2, CCNI, CCNI2, CCNJL, CCNL1, CCNL2, CCNP, CCNT1, CCNT2, CCNY, CCP110, CCR10, CCR4, CCR6, CCR7, CCR9, CCRL2, CCS, CCSER2, CCT2, CCT3,
CCT4, CCT5, CCT6A, CCT6B, CCT7, CCT8, CCT8L2, CCZ1B, CD101, CD151, CD163L1, CD164, CD164L2, CD19, CD1A, CD1B, CD1D, CD1E, CD200, CD207, CD209, CD226, CD244, CD274, CD276,
CD2AP, CD2BP2, CD300E, CD300LD, CD300LD-AS1, CD300LF, CD300LG, CD320, CD33, CD34, CD38, CD3E, CD3G, CD4, CD40, CD44, CD46, CD5, CD53, CD55, CD59, CD6, CD63, CD74, CD79B,
CD81, CD83, CD86, CD8B, CD9, CD99, CD99L2, CDAN1, CDC123, CDC14A, CDC14B, CDC16, CDC20, CDC20B, CDC23, CDC25B, CDC25C, CDC26, CDC27, CDC34, CDC37, CDC37L1, CDC42, CDC42BPG, CDC42EP2,
CDC42EP3, CDC42EP4, CDC42SE1, CDC42SE2, CDC45, CDC50A, CDC50B, CDC5L, CDC6, CDC7, CDC73, CDCA2, CDCA5, CDCA7, CDCP1, CDH1, CDH10, CDH12, CDH18, CDH20, CDH22, CDH23, CDH26, CDH3, CDH4,
CDH5, CDH6, CDH7, CDH8, CDH9, CDHR1, CDHR4, CDIP1, CDIPT, CDK11A, CDK12, CDK14, CDK15, CDK16, CDK17, CDK18, CDK19, CDK20, CDK4, CDK5, CDK5RAP2, CDK5RAP3, CDK6, CDK7, CDK9,
CDKAL1, CDKL1, CDKL2, CDKL3, CDKL4, CDKL5, CDKN1A, CDKN1B, CDKN1C, CDKN2A, CDKN2AIP, CDKN2B, CDKN2C, CDKN2D, CDKN3, CDNF, CDON, CDPF1, CDR2, CDR2L, CDRT4, CDS1, CDS2, CDT1, CDV3,
CDYL, CDYL2, CEACAM16, CEACAM18, CEACAM19, CEACAM21, CEACAM4, CEACAM7, CEBPB, CEBPE, CEBPG, CECR2, CELF1, CELF2, CELF3, CELSR2, CELSR3, CEMIP2, CEMP1, CENATAC, CEND1, CENPB, CENPBD1P, CENPE, CENPF,
CENPI, CENPL, CENPM, CENPP, CENPU, CENPV, CEP104, CEP112, CEP126, CEP128, CEP15, CEP152, CEP162, CEP164, CEP170, CEP170B, CEP192, CEP20, CEP290, CEP295, CEP350, CEP44, CEP55, CEP57, CEP57L1,
CEP68, CEP70, CEP72, CEP76, CEP78, CEP83, CEP85, CEP85L, CEP89, CEP97, CERCAM, CERK, CERKL, CERS2, CERS3, CERS4, CERS5, CERS6, CERT1, CES1, CES2, CES3, CES4A, CES5A, CETN1,
CETN2, CETN3, CFAP107, CFAP119, CFAP144, CFAP144P1, CFAP157, CFAP161, CFAP20, CFAP206, CFAP210, CFAP221, CFAP251, CFAP263, CFAP276, CFAP299, CFAP300, CFAP36, CFAP410, CFAP418, CFAP45, CFAP46, CFAP47, CFAP52, CFAP53,
CFAP54, CFAP61, CFAP65, CFAP70, CFAP90, CFAP92, CFAP95, CFAP96, CFAP97, CFB, CFC1, CFC1B, CFD, CFDP1, CFI, CFL1, CFLAR, CFTR, CGAS, CGB2, CGB7, CGB8, CGGBP1, CGN, CGNL1,
CGREF1, CGRRF1, CHAC1, CHADL, CHAF1A, CHAF1B, CHAMP1, CHAT, CHCHD1, CHCHD2, CHCHD3, CHCHD4, CHCHD5, CHCHD6, CHCHD7, CHD1L, CHD2, CHD4, CHD5, CHD6, CHD7, CHD9, CHDH, CHEK1, CHERP,
CHGA, CHGB, CHI3L2, CHIA, CHIC1, CHIC2, CHID1, CHIT1, CHKA, CHL1, CHLSN, CHM, CHML, CHMP1A, CHMP2A, CHMP2B, CHMP4B, CHMP4C, CHMP5, CHMP6, CHMP7, CHN2, CHODL, CHORDC1, CHP1,
CHP2, CHPF, CHPF2, CHPT1, CHRD, CHRDL1, CHRDL2, CHRM2, CHRM3, CHRNA1, CHRNA10, CHRNA4, CHRNA7, CHRNB1, CHST10, CHST11, CHST12, CHST15, CHST2, CHST3, CHST4, CHST7, CHST9, CHTF8, CHTOP,
CHUK, CHURC1-FNTB, CIAO1, CIAO2A, CIAO2B, CIAO3, CIAPIN1, CIART, CIB1, CIB2, CIB3, CIB4, CIBAR1, CIC, CIDEB, CIDEC, CIITA, CILK1, CILP, CIMAP1A, CIMAP2, CIMAP3, CIMIP2A, CIMIP2C, CIMIP6,
CIP2A, CIPC, CIROZ, CIRSR, CISD1, CISD2, CISD3, CISH, CIT, CITED2, CIZ1, CKAP2, CKAP2L, CKAP4, CKAP5, CKMT2, CKS2, CLASRP, CLBA1, CLCA4, CLCC1, CLCF1, CLCN2, CLCN3, CLCN4,
CLCN6, CLCN7, CLDN1, CLDN11, CLDN12, CLDN15, CLDN18, CLDN2, CLDN3, CLDN4, CLDN5, CLDN6, CLDN7, CLDN8, CLDN9, CLDND1, CLDND2, CLEC12A, CLEC16A, CLEC18A, CLEC18B, CLEC18C, CLEC1A, CLEC2A, CLEC2B,
CLEC2D, CLEC3A, CLEC3B, CLEC4C, CLEC4D, CLEC4E, CLEC7A, CLIC4, CLIC6, CLINT1, CLIP1, CLIP2, CLK2, CLK3, CLK4, CLMN, CLMP, CLN5, CLN6, CLNK, CLNS1A, CLOCK, CLP1, CLPB, CLPP,
CLPSL2, CLPTM1L, CLPX, CLRN1, CLRN2, CLRN3, CLSTN3, CLTA, CLTC, CLU, CLUL1, CLVS1, CLXN, CLYBL, CMAS, CMC1, CMC2, CMC4, CMKLR2, CMPK2, CMSS1, CMTM1, CMTM2, CMTM3, CMTM4,
CMTM6, CMTM8, CMTR1, CMTR2, CMYA5, CNBD1, CNBD2, CNDP2, CNEP1R1, CNGA2, CNIH1, CNIH2, CNIH3, CNIH4, CNKSR1, CNKSR3, CNMD, CNN3, CNNM1, CNNM3, CNNM4, CNOT1, CNOT10, CNOT12, CNOT4,
CNOT8, CNOT9, CNPY1, CNPY2, CNPY3, CNPY4, CNR1, CNR2, CNRIP1, CNST, CNTD1, CNTF, CNTFR, CNTLN, CNTN2, CNTN5, CNTN6, CNTNAP1, CNTNAP3, CNTNAP3B, CNTRL, CNTROB, COA1, COA3, COA4,
COA6, COA7, COASY, COBL, COBLL1, COG1, COG3, COG4, COG5, COG6, COG7, COG8, COIL, COL10A1, COL11A1, COL12A1, COL13A1, COL14A1, COL16A1, COL18A1, COL19A1, COL1A1, COL1A2, COL20A1, COL21A1,
COL22A1, COL23A1, COL24A1, COL25A1, COL28A1, COL3A1, COL5A1, COL5A3, COL6A2, COL6A6, COL9A3, COLEC10, COLEC11, COLGALT2, COMMD1, COMMD2, COMMD3, COMMD8, COMMD9, COMT, COMTD1, COPA, COPB1, COPB2, COPE,
COPG1, COPRS, COPS2, COPS3, COPS4, COPS5, COPS6, COPS7A, COPS7B, COPS9, COPZ1, COPZ2, COQ3, COQ4, COQ5, COQ6, COQ7, COQ8A, COQ8B, COQ9, CORO1B, CORO1C, CORO2A, CORO7-PAM16, COTL1,
COX10, COX11, COX14, COX15, COX17, COX18, COX20, COX4I1, COX5A, COX5B, COX6A1, COX6A1P2, COX6B1, COX6C, COX7C, COX8A, COXFA4L3, CP, CPA3, CPA4, CPA5, CPAMD8, CPB2, CPD, CPE,
CPEB1, CPEB4, CPED1, CPLANE1, CPLANE2, CPN2, CPNE3, CPNE5, CPNE6, CPNE7, CPNE8, CPOX, CPQ, CPSF2, CPSF3, CPSF4, CPSF4L, CPSF6, CPSF7, CPT1A, CPT1B, CPT1C, CPT2, CPVL, CR1,
CRABP1, CRABP2, CRACD, CRACDL, CRACR2A, CRACR2B, CRAT, CRB3, CRBN, CRCP, CREB1, CREB3L1, CREB3L2, CREB3L3, CREB3L4, CREBBP, CREBL2, CREBZF, CRELD1, CRELD2, CREM, CRH, CRHBP, CRHR2, CRIP1,
CRIP2, CRIPT, CRISP3, CRISPLD1, CRISPLD2, CRKL, CRLF1, CRMP1, CRNKL1, CRNN, CROCC, CROT, CRP, CRPPA, CRTAC1, CRTAM, CRTAP, CRTC1, CRTC2, CRX, CRY1, CRY2, CRYAB, CRYBA2, CRYBG1,
CRYBG2, CRYBG3, CRYL1, CRYZ, CRYZL1, CS, CSAD, CSDC2, CSDE1, CSE1L, CSF1R, CSF2RB, CSF3, CSF3R, CSGALNACT2, CSK, CSKMT, CSMD2, CSMD3, CSNK1D, CSNK1E, CSNK1G1, CSNK1G3, CSNK2A1, CSPG4,
CSRNP2, CSRNP3, CSRP1, CSRP2, CST1, CST3, CST8, CST9, CSTA, CSTB, CSTF1, CSTF2, CSTF3, CSTPP1, CT45A1, CT45A2, CT45A5, CT83, CTAG1B, CTAGE1, CTAGE4, CTAGE8, CTBP1, CTBP2, CTBS,
CTC1, CTCF, CTDNEP1, CTDP1, CTDSP2, CTDSPL2, CTF1, CTH, CTHRC1, CTIF, CTNNA1, CTNNA2, CTNNA3, CTNNB1, CTNNBL1, CTNND1, CTNND2, CTPS1, CTPS2, CTSA, CTSB, CTSC, CTSD, CTSF, CTSH,
CTSL, CTSS, CTSV, CTSW, CTSZ, CTTN, CTTNBP2, CTTNBP2NL, CTU2, CTXN1, CTXN2, CUEDC1, CUL1, CUL2, CUL3, CUL4B, CUL5, CUL7, CUTC, CUX2, CWC22, CWC25, CWC27, CWF19L1, CWF19L2,
CWH43, CX3CL1, CX3CR1, CXADR, CXCL11, CXCL12, CXCL14, CXCR2, CXCR5, CXCR6, CXorf38, CXorf58, CXXC1, CXXC5, CYB561, CYB5A, CYB5B, CYB5D2, CYB5R1, CYB5R2, CYB5R3, CYB5R4, CYBC1, CYBRD1, CYC1,
CYCS, CYFIP2, CYGB, CYLC1, CYLD, CYP1A1, CYP1A2, CYP1B1, CYP20A1, CYP24A1, CYP26B1, CYP27A1, CYP2A13, CYP2A7, CYP2B6, CYP2C8, CYP2D6, CYP2E1, CYP2R1, CYP2U1, CYP2W1, CYP39A1, CYP46A1, CYP4F11, CYP4F12,
CYP4F2, CYP4F22, CYP4F3, CYP4V2, CYP4Z1, CYP7B1, CYREN, CYRIA, CYRIB, CYSLTR2, CYSRT1, CYTH1, CYTIP, CYYR1, D6REZ9, DAAM1, DAAM2, DAB1, DACH2, DACT1, DACT2, DACT3, DAD1, DAG1, DALRD3,
DAND5, DAO, DAOA, DAP, DAP3, DAPK1, DAPK3, DAPL1, DAPP1, DARS1, DARS2, DAW1, DAZAP1, DBF4B, DBI, DBNDD1, DBNL, DBR1, DBT, DCAF1, DCAF11, DCAF12L1, DCAF12L2, DCAF13, DCAF4,
DCAF5, DCAF7, DCAF8, DCAF8L1, DCBLD2, DCC, DCDC1, DCDC2, DCDC2C, DCHS1, DCHS2, DCK, DCLK1, DCLRE1A, DCP1B, DCP2, DCPH1, DCPS, DCST1, DCT, DCTD, DCTN1, DCTN2, DCTN3, DCTN4,
DCTN5, DCTN6, DCTPP1, DCUN1D1, DCUN1D2, DCUN1D3, DCUN1D4, DCUN1D5, DCXR, DDA1, DDAH1, DDB1, DDB2, DDC, DDHD1, DDHD2, DDI2, DDIAS, DDIT4, DDO, DDOST, DDRGK1, DDT, DDX1, DDX17,
DDX18, DDX19A, DDX19B, DDX20, DDX21, DDX23, DDX24, DDX25, DDX27, DDX28, DDX39A, DDX3X, DDX3Y, DDX41, DDX42, DDX43, DDX46, DDX47, DDX49, DDX5, DDX51, DDX52, DDX53, DDX55, DDX56,
DDX59, DDX6, DDX60, DDX60L, DEAF1, DECR1, DECR2, DEDD2, DEF6, DEF8, DEFB114, DEFB121, DEFB129, DEFB131A, DEFB133, DEGS1, DEK, DELE1, DEMA1, DENND1A, DENND1B, DENND2A, DENND2B, DENND2C, DENND2D,
DENND4C, DENND5B, DENND6B, DENR, DEPDC1B, DEPDC7, DEPP1, DEPTOR, DERL1, DERL2, DERL3, DESI1, DEUP1, DEXI, DFFA, DFFB, DGAT1, DGAT2, DGAT2L6, DGCR8, DGKD, DGKH, DGKQ, DGLUCY, DHAS1,
DHCR7, DHDDS, DHFR, DHFR2, DHH, DHODH, DHPS, DHRS1, DHRS11, DHRS12, DHRS13, DHRS3, DHRS7, DHRS7B, DHRS7C, DHRS9, DHRSX, DHTKD1, DHX29, DHX30, DHX32, DHX34, DHX35, DHX36, DHX37,
DHX38, DHX57, DHX58, DHX8, DHX9, DIABLO, DIAPH1, DIAPH2, DIAPH3, DICER1, DIDO1, DIMT1, DIP2B, DIP2C, DIP2C-AS1, DIPK1A, DIPK2B, DIRAS1, DIRAS2, DIRAS3, DIS3, DIS3L, DIS3L2, DISC1, DISP3,
DKC1, DKFZP666M039, DKFZP667F0711, DKFZP779J2370, DKK1, DKK3, DLAT, DLD, DLEC1, DLEU1, DLG1, DLG4, DLGAP1, DLGAP2, DLGAP4, DLK2, DLL3, DLST, DLX2, DLX3, DLX5, DMAC1, DMAC2, DMAC2L, DMAP1,
DMBX1, DMC1, DMD, DMP1, DMRT1, DMRT2, DMRTA1, DMRTA2, DMRTC2, DMTF1, DMTN, DMXL1, DMXL2, DNA2, DNAAF1, DNAAF10, DNAAF2, DNAAF6, DNAAF9, DNAH1, DNAH10, DNAH14, DNAH17, DNAH3, DNAH6,
DNAH7, DNAH8, DNAI3, DNAI4, DNAI7, DNAJA1, DNAJA2, DNAJA3, DNAJA4, DNAJB1, DNAJB11, DNAJB12, DNAJB14, DNAJB2, DNAJB4, DNAJB5, DNAJB7, DNAJB9, DNAJC1, DNAJC10, DNAJC12, DNAJC13, DNAJC14, DNAJC15, DNAJC16,
DNAJC18, DNAJC2, DNAJC21, DNAJC24, DNAJC27, DNAJC28, DNAJC3, DNAJC4, DNAJC5, DNAJC6, DNAJC7, DNAJC8, DNAJC9, DNAL1, DNAL4, DNASE1L2, DNASE1L3, DNASE2, DNHD1, DNM1, DNM1L, DNM2, DNMT3A, DNMT3B, DNMT3L,
DNPEP, DNPH1, DNTTIP1, DOCK2, DOCK3, DOCK6, DOCK7, DOCK8-AS1, DOCK9, DOHH, DOK4, DOK6, DOK7, DOLPP1, DOP1A, DOP1B, DPAGT1, DPEP1, DPEP2, DPF2, DPH2, DPH5, DPH6, DPH7, DPM1,
DPM2, DPM3, DPP10, DPP4, DPP7, DPP8, DPPA2, DPPA5, DPY19L3, DPY30, DPYSL2, DPYSL4, DR1, DRAM1, DRAM2, DRAP1, DRAXIN, DRC10, DRC11, DRC2, DRC4, DRC5, DRC7, DRC8, DRC9,
DRD1, DRG1, DRICH1, DSC1, DSC2, DSCAML1, DSCC1, DSCR4, DSCR8, DSE, DSG1, DSG2, DSG3, DSG4, DSN1, DSPP, DST, DSTN, DSTYK, DTD2, DTHD1, DTNA, DTNB, DTNBP1, DTWD1,
DTX1, DTX3, DTX3L, DTX4, DTYMK, DUOXA1, DUOXA2, DUS1L, DUS2, DUS3L, DUS4L, DUSP1, DUSP10, DUSP12, DUSP13B, DUSP14, DUSP15, DUSP18, DUSP22, DUSP23, DUSP26, DUSP28, DUSP29, DUSP5, DUSP6,
DUSP8, DUT, DVL1, DVL2, DVL3, DYDC1, DYM, DYNAP, DYNC1H1, DYNC1I1, DYNC1I2, DYNC1LI1, DYNC2H1, DYNC2I1, DYNC2I2, DYNC2LI1, DYNLRB1, DYNLRB2, DYNLT2, DYNLT2B, DYNLT3, DYNLT4, DYRK1A, DYRK1B, DYRK2,
DYRK4, DZANK1, DZIP1, DZIP1L, DZIP3, E2F1, E2F2, E2F4, E7EMW9, E7EN36, E7ENT1, E7EPV4, E7ER63, E9PJI5, EAF2, EAPP, EARS2, EBAG9, EBI3, EBNA1BP2, EBPL, ECE1, ECH1, ECHDC1, ECHDC2
